lysophosphatidic acid acyltransferase activity
Gallus gallus, Gene Ontology annotations

Catalysis of the transfer of acyl groups from an acyl-CoA to lysophosphatidic acid to form phosphatidic acid.

Identifier: GO:0042171
Synonyms: LPAAT activity
Parent terms: is a lysophospholipid acyltransferase activity
Child terms with annotated genes: 1-acylglycerol-3-phosphate O-acyltransferase activity (12)
Aspect: molecular function
Evidence codes: IBA biological aspect of ancestor; IEA electronic annotation

Genes annotated directly (5):
- AGPAT3 (1-acylglycerol-3-phosphate O-acyltransferase 3): enables, IEA
- ABHD8 (abhydrolase domain containing 8): enables, IBA
- ABHD4 (abhydrolase domain containing 4): enables, IBA; IEA
- LPCAT1 (lysophosphatidylcholine acyltransferase 1): enables, IBA
- CAPNS2 (calpain small subunit 2): enables, IBA

Further genes annotated to more specific terms (9):
LCLAT1, AGPAT5, MBOAT2, AGPAT2, GPAT3, AGPAT4, AGPAT1, GPAT2, PRR29
